Disease: spinocerebellar ataxia 26
Species: Caenorhabditis elegans
Database: Alliance of Genome Resources disease annotations
Description: An autosomal dominant cerebellar ataxia that is characterized by slowly progressive ataxia and oculomotor abnormalities, has material basis in mutation in the EEF2 gene.
Identifier: DOID:0050975
Synonyms: SCA26; spinocerebellar ataxia type 26
Parent terms: is a autosomal dominant cerebellar ataxia
Evidence codes: IEA electronic annotation

Associated genes (1):
- eef-2 (Elongation factor 2): implicated via orthology, IEA based on EEF2 (Hsa), EFT2 (Sce)
